Organism: Homo sapiens
Source: KEA3, GTEx.coexp library
Content: genes co-expressed with the kinase across GTEx samples

Co-expressed genes (300):
FBXO41, MORN4, CACNG3, CBX6, VXN, SHANK1, ATP6V1H, SCAMP5, NRGN, SCN3B, GDAP1L1, RIMS3, TSPOAP1, HTR1A, ADGRB2, MAP3K10, SMIM10L2B, DLG4, LMO4, NELL2, BTBD2, ZNF365, MGAT5B, NETO1, PTER,
FEZF2, CAMK1G, CNTNAP2, NOS1AP, FAIM2, GABRB3, LINC01007, ARNT2, IQSEC1, STUM, PNMA2, ICAM5, SMIM10L2A, LINC01476, IDS, COL26A1, PCDH8, KCNS1, GABBR2, YWHAG, SLC6A17, CHRM1, CDK5, NSMF, SVOP,
STOML1, TAFA2, KCNK4, CHST1, NALF1, RPH3A, FAM163B, TESPA1, NECAB1, SLC4A10, DLGAP2, NCALD, MMP17, SOHLH1, CDH9, LINC01122, NELL1, KCNQ3, NANOS3, LRFN5, DLGAP1-AS4, FAM81A, DOK6, NPM2, CAMK2N1,
PDZD4, GRIA3, CPNE6, PPFIA2, CREG2, VSTM2A-OT1, ATCAY, SNX32, KIF5A, NSF, CNTNAP5, DEAF1, CIT, SYN2, FXYD7, HECW1, AJAP1, RAB3A, GPR45, FOXG1, GNG3, JPH3, CA11, VAMP2, CHRNB2,
TPPP, C2orf80, MLLT11, LINC00507, PGM2L1, LRFN2, GLRB, PHF24, CDK5R2, FBXL16, B3GAT1, SMIM45, NRCAM, PIN1, APBA1, PTPRD-DT, KIF3C, PLPPR5, DBNDD1, ENTREP2, TMEM271, AK5, VSTM2A, LANCL2, BTBD9,
NCAM2, ADGRB1, KIAA1549L, NPTXR, PLPPR3, KCNIP4, ERC2, GRM7, DGKZ, DLG2, AGAP3, FGF13, DPF1, HAPLN4, SERP2, ARF3, GRIN2A, GAP43, ATRNL1, LINC01234, DAGLA, CACNG8, CHN1, EPHA5, ANKRD24,
SYP, RNF208, BHLHA9, SLC17A7, KCTD16, LRRTM4, SYN1, PSD, DLGAP3, KCNH3, CDK5R1, C2CD4C, RASL10A, CALM3, LINC02389, VSTM2L, RTN3, C1orf216, ABHD8, TMEM59L, KIF1A, BRSK1, TAFA1, PNMA8B, MAP1A,
KCNN1, BEX5, SNTG1, RIMKLA, ELAVL4, LHX2, HPCAL4, CSMD1, PPP1R9B, TAGLN3, LINGO1, GABRA3, HSD11B1L, TBR1, CCK, MIR124-2HG, NCS1, RORB, SULT4A1, YWHAH, C11orf87, CLEC2L, GNB1, GRIN2B, KCNC2,
KCNJ4, BRINP2, MPPED1, PRKCG, SERPINI1, MAP2, PPP4R4, LRRC4C, MAP2K4, EIF4E1B, NRSN1, PALM, LIMK1, NRSN2, KCNV1, APC, RUNDC3A, LINC02607, PGBD5, CAMK1D, NLK, SNCB, NOVA2, STK32C, GRIA2,
SYT3, MCHR2, WSB2, CASKIN1, FSD1, ITPKA, CBLN2, ENC1, PDXP, CTNNA2, ASTN1, CABP1, NAPB, MAPK10, DACH2, NEUROD6, DLGAP1, FDX2, ATXN7L3, NYAP1, C1QL2, RIMS4, LINC01361, RGS4, ZDHHC22,
EPHX4, PPP3R1, SEPTIN3, RNF157, NRG3, R3HDM1, GRIN1, ASPNAT, SLITRK5, BMERB1, OLFM1, CACNG7, KCNF1, PRKAR1B, PNMA3, PLPPR4, RAB6B, ADGRA1, AGBL4, SYT1, DPP10, TMEM132D, PACSIN1, STMN3, SEPTIN5,
CRACDL, ABR, STX1A, CTNND2, TTC9B, SEMA6B, PFN2, FAM120A2P, MCF2L2, RAPGEF4, SNPH, IQSEC2, OR14I1, KBTBD11, PTPRT, CEND1, ELFN2, SMIM43, FRMPD4, SYT13, KCNIP3, JPH4, SLITRK1, KCNAB2, BRINP1

Kinase: CAMK2A (calcium/calmodulin dependent protein kinase II alpha)
